GO term: protein targeting
Species: Candidozyma auris
Database: Gene Ontology annotations
Description: The process of targeting specific proteins to particular regions of the cell, typically membrane-bounded subcellular organelles. Usually requires an organelle specific protein sequence motif.
Identifier: GO:0006605
Parent terms: is a establishment of protein localization
Child terms with annotated genes: protein targeting to membrane (9); protein targeting to vacuole (7); protein targeting to ER (9)
Aspect: biological process
Evidence codes: IEA electronic annotation

Genes annotated directly: acts upstream of or within, IEA (4):
- B9J08_000053
- B9J08_002906
- CJI97_000059
- CJI97_002980

Further genes annotated to more specific terms (16):
B9J08_000023, B9J08_000302, B9J08_000437, B9J08_000602, B9J08_001585, B9J08_001838, B9J08_004294, B9J08_004948, B9J08_005071, CJI97_000302, CJI97_001162, CJI97_001535, CJI97_002423, CJI97_002669, CJI97_003111, CJI97_004357
